# cristae formation

Organism: Schizosaccharomyces pombe
Source: Gene Ontology annotations
Aspect: biological process
Evidence codes: EXP inferred from experiment; IBA biological aspect of ancestor; IEA electronic annotation; IMP mutant phenotype

The assembly of cristae, the inwards folds of the inner mitochondrial membrane.

Genes annotated directly (6):
- mic60 (MICOS complex subunit Mic60): involved in, EXP PMID:38692277; IBA
- mmc1 (protein Mmc1): involved in, IMP PMID:38692277
- mic26 (protein Mic26): involved in, EXP PMID:38692277; IEA; IBA
- mib1 (DNAJC11 family protein): involved in, IBA
- mic19 (protein Mic19): involved in, EXP PMID:38692277
- mic10 (MICOS complex subunit mic10): involved in, IMP PMID:38692277

Identifier: GO:0042407
Parent terms: is a inner mitochondrial membrane organization
